# abnormal lens fiber morphology

Organism: Mus musculus (genes given as human orthologs)
Source: Harmonizome dataset MPO Gene-Phenotype Associations
Set type: phenotype
Association: gene-phenotype associations from phenotyping studies of knockout mice
Measurement: association by various assays depending on phenotype

any structural anomaly of the elongated cells of the crystalline lens of the eye (Mammalian Phenotype Ontology, MP_0002840)

Genes (41):
- CRYGS (crystallin gamma S)
- BFSP1 (beaded filament structural protein 1)
- CRYGD (crystallin gamma D)
- PAX6 (paired box 6)
- ANK2 (ankyrin 2)
- HSF4 (heat shock transcription factor 4)
- BMAL1 (basic helix-loop-helix ARNT like 1)
- ALKBH1 (alkB homolog 1, histone H2A dioxygenase)
- GJA8 (gap junction protein alpha 8)
- TBC1D20 (TBC1 domain family member 20)
- BCAR3 (BCAR3 adaptor protein, NSP family member)
- CRYAA (crystallin alpha A)
- PYGO2 (pygopus family PHD finger 2)
- TDRD7 (tudor domain containing 7)
- MIP (major intrinsic protein of lens fiber)
- FGF10 (fibroblast growth factor 10)
- CRYGC (crystallin gamma C)
- CRYBB2 (crystallin beta B2)
- AGPS (alkylglycerone phosphate synthase)
- ATF4 (activating transcription factor 4)
- SREBF2 (sterol regulatory element binding transcription factor 2)
- CRYGB (crystallin gamma B)
- PEX7 (peroxisomal biogenesis factor 7)
- RB1 (RB transcriptional corepressor 1)
- MYH9 (myosin heavy chain 9)
- FOXE3 (forkhead box E3)
- BFSP2 (beaded filament structural protein 2)
- GJE1 (gap junction protein epsilon 1)
- LGR4 (leucine rich repeat containing G protein-coupled receptor 4)
- CRYAB (crystallin alpha B)
- ABI2 (abl interactor 2)
- LIM2 (lens intrinsic membrane protein 2)
- SPARC (secreted protein acidic and cysteine rich)
- SELENOF (selenoprotein F)
- BIN3 (bridging integrator 3)
- NHS (NHS actin remodeling regulator)
- NRCAM (neuronal cell adhesion molecule)
- PXDN (peroxidasin)
- CPOX (coproporphyrinogen oxidase)
- MAF (MAF bZIP transcription factor)
- CRYGA (crystallin gamma A)

Link: http://www.informatics.jax.org/searches/Phat.cgi?id=MP:0002840
